Disease: rippling muscle disease 2
Species: Homo sapiens
Database: Rat Genome Database disease ontology annotations
Description: A muscle tissue disease characterized by mechanically triggered contractions of skeletal muscle and that has material basis in mutation in the caveolin-3 gene (CAV3) on chromosome 3p25.
Identifier: DOID:0060255
Synonyms: autosomal dominant limb-girdle muscular dystrophy type 1C; caveolinopathy; LGMD1C; limb-girdle muscular dystrophy due to caveolin-3 deficiency; limb-girdle muscular dystrophy type 1C; limb-girdle muscular dystrophy type 1C, autosomal recessive
Parent terms: is a autosomal dominant limb-girdle muscular dystrophy
Evidence codes: EXP inferred from experiment; IAGP association of genotype and phenotype; ISS sequence or structural similarity

Genes annotated directly (1):
- CAV3 (caveolin 3): EXP from CTD PMID:30055862; IAGP from OMIM; IAGP from ClinVar PMID:24033266; 3 more
